Set: Mouse 334 L6b/CT ENT
Species: Mus musculus
Database: Enrichr library Allen Brain Atlas 10x scRNA 2021
Set type: marker genes of a cell type
Resource: https://portal.brain-map.org/

Up-regulated or higher (26):
Gm15810, Bcl2, Stambpl1, Sox11, Prex2, Skil, Acvr2a, Trib2, Glrx2, Pakap, Mdga1, Ivns1abp, Wdr17, Nhsl2, Gm48742, Fxyd2, Arpc3, Sil1, Brd9, Tmem158, Lrrtm2, Fbxo21, Rab8b, Gm15478, Uri1,
Rps6ka2

Down-regulated or lower (11):
- Chchd10 (coiled-coil-helix-coiled-coil-helix domain containing 10)
- Kcnq5 (potassium voltage-gated channel, subfamily Q, member 5)
- Kctd16 (potassium channel tetramerisation domain containing 16)
- Mef2c (myocyte enhancer factor 2C)
- Mt3 (metallothionein 3)
- Pam (peptidylglycine alpha-amidating monooxygenase)
- Pnma8b (PNMA family member 8B)
- Reep5 (receptor accessory protein 5)
- Slc2a13 (solute carrier family 2 (facilitated glucose transporter), member 13)
- Tcf4 (transcription factor 4)
- Thrb (thyroid hormone receptor beta)
